Organism: Homo sapiens
Source: ChEA3 tissue library, urinary
Content: genes co-expressed with the factor in samples of this tissue

Co-expressed genes (300):
SNHG32, ZNF324B, HES7, USP12PX, CTC1, RBM14-RBM4, FAM221B, BLTP3A, TMC5, RP11-262M14.2, RP11-529A4.12, BPIFA3, DIRC1, SPATS1, NMNAT1P5, UBAP2, H2BC6, RP11-24M17.5, ABCB5, FGF6, C19orf48P, RFPL4AP1, OR52J2P, AL022578.1, IGLVIV-65,
Z95114.7, U91328.2, REXO1L12P, PPP1R26P4, CH17-39B16.2, MARK2P6, ZSWIM2, RP11-475E11.9, RP11-49P4.7, AC004066.2, GXYLT1P2, CYLC1, RP11-109L13.5, RP11-493E3.2, DBP, RPL12P39, AC104389.2, RP11-119H12.5, SETP5, CUL1P1, RFESD, RPS3AP41, AP000857.2, CENPCP1, RP11-257K9.8,
LA16C-306E5.1, RP3-407E4.3, RP4-808O4.2, SAXO1, AC005559.3, RP11-76E16.2, H2BC7, RP3-468K18.7, MTND4LP30, CTD-2560C21.1, RP11-66N5.2, AD000671.6, RP11-701H24.9, HSPE1P5, CTD-2006C1.13, RP11-584P21.4, PMS2P2, RP11-210K20.6, RP11-435I10.5, CTD-2554C21.1, H3C6, CTD-2192J16.24, RP11-342F17.2, C2CD4B, KNCN,
RP11-1099M24.8, OPALIN, MTND2P16, H2BC15, RP11-540D14.8, RP4-575N6.2, TRAV13-2, PMS2P7, RAC1P1, RP11-481H12.1, PAGE4, MAPK9, FAM90A17, AC009517.2, SEPTIN7P9, RP11-236P24.1, ZNF566, RP5-890O15.3, SCAND3, SHF, GOLGA6B, TCF3P1, CYP11B2, CTD-2515H24.1, ZBED8,
CTD-3222D19.2, C19orf67, CTD-2553L13.7, CBX3P9, UST, RPE65, RPL21, H4C9, AC004980.7, RP11-347C12.3, ZSWIM1, FSD2, AC078899.3, FSCB, H2BC8, C12orf57, COQ10BP2, MAGED4, AL358852.1, ODAD1, KLF4P1, AC010522.1, H2AC8, PABPC1P12, CCNL1,
H4C8, RP11-345J4.3, C19orf44, TBX5, PROCA1, ZNF628, DEFA3, ETV2, EIF1AD, MXRA5Y, AC104389.1, MADCAM1, ZNF565, C17orf78, Z83313.1, SLC22A10, SDR42E2, FUT7, TTC33, RBMX, RTL1, WRAP53, LRRC37A3, FCGR2A, RP11-54F2.1,
NEK8, RP11-178C3.8, FDXACB1, RP11-618N24.1, RGS9, RABGGTB, HSPB3, DDTP1, HS3ST2, CCDC60, H4C2, TEX22, TRO, CLDND2, HTATSF1P1, CSKMT, H2BC10, RP11-201K10.3, ASB2, RPL31P58, FCF1P5, TMEM107, DACT3, NDUFS7, ING1,
AOC4P, FAM86GP, FAM163B, EEF1A1P33, KIAA0586, H4C15, RP1-34B20.21, ZBTB12BP, HES5, CTD-3092A11.1, HOXD12, SAMD13, NXPE1, CASP5, HPGDS, H4C5, DNM1P47, H4C16, NUGGC, AC037459.4, SUMO2P17, CYB5D2, IGSF9B, GPR137C, LRRN4CL,
TTC23, RPL21P120, GPR62, LNP1, RPL23A, FBXO9, CTD-2369P2.10, CH17-270A2.2, ZNF85, OSBPL10, AC004386.4, RP11-1084J3.1, RIMBP3B, RP11-564A8.4, CRYZP2, ZNF624, RP11-628J14.1, HOXB1, LIN37, CTD-2349B8.1, NMNAT1, CTD-3148I10.9, TPMTP1, ZNF500, RAB37,
GALK2, PDGFRL, SLC30A4, POMK, CSRP3, RP11-229P13.27, GOLGA2P9, QRICH1, ZMAT5, NDRG3, SLC38A6, AC005086.3, FAM185A, EFCAB8, GNL3, ZNF540, RP11-401N16.2, AP3B2, C16orf54, ATP7B, RHOQP2, DCLRE1C, PLA2G10, PHB1P19, GXYLT2,
PRMT7, RP11-490H24.5, H2BC18, ALG14, ATP5PD, HOXA10-HOXA9, INMT, ZNF485, TBC1D12, CCAR1, HSPB9, ANKRD34A, CTB-159G17.4, SKIDA1, H4C11, H4C1, H3C8, LRP2BP, ZNF570, RP11-211G3.2, MRPL55, P2RX1, PHLDB3, NRSN1, RP11-1021N1.1,
ARGFXP1, NPIPB7, MINDY4, SNHG33, CACNA1A, PABIR3, RP11-383F6.1, SLC16A14, H4C3, CCDC134, RP11-397J20.1, CDKL1, FP325331.1, ASAH2B, TBX4, CTD-2105E13.6, FBXO46, NOP58, EML2, ST8SIA1, AC018892.9, FOXK1, ZNF536, MRPL42, CD6

Transcription factor: ZNF75A (zinc finger protein 75A)
